Relations of Homo sapiens DMC1 in curated interaction databases, through Pathway Commons

DMC1 interacts with ACTA1 (IntAct/BioGRID) [PMID 26186194, 28514442, 33961781]; ATF2 (BIND) [PMID 15546613]; BLM (HPRD) [PMID 11950880]; BRCA2 (IntAct/DIP/BioGRID) [PMID 17541404, 20729832, 26976601]; COP1 (BioGRID) [PMID 26186194, 33961781]; DENND4A (BIND) [PMID 14980218]; DNAJA3 (BioGRID) [PMID 11005857]; E2F1 (BIND) [PMID 11799066, 11799067]; E2F4 (BIND) [PMID 11799066, 11799067, 15525513, 15782160]; ESR1 (BIND) [PMID 16009131]; FIGNL1 (BioGRID) [PMID 29608566]; FIRRM (BioGRID) [PMID 29608566]; FOXA1 (BIND) [PMID 16009131]; FSBP (BioGRID) [PMID 18718930]; GORASP2 (IntAct/BioGRID) [PMID 25416956, 31515488, 32296183]; H3-4 (BIND) [PMID 15680324]; HEATR6 (BIND) [PMID 16009131]; HNF4A (BIND) [PMID 14988562]; JUN (BIND) [PMID 15546613]; KCTD17 (IntAct/BioGRID) [PMID 25416956, 25910212, 31515488]; LNX1 (IntAct/BioGRID) [PMID 32296183]; MCPH1 (BioGRID) [PMID 32735676]; MSH4 (BioGRID/HPRD) [PMID 11950880, 15489243]; NIF3L1 (IntAct/BioGRID) [PMID 25416956, 25910212, 32296183]; PIAS2 (IntAct/BioGRID) [PMID 32296183].
DMC1 interacts with PICK1 (IntAct/BioGRID) [PMID 32296183]; POLR2A (BIND) [PMID 15899964, 16009131]; POTEF (IntAct/BioGRID) [PMID 26186194, 28514442, 33961781]; PPP2R2B (BioGRID) [PMID 33961781]; PSMA3 (IntAct/BioGRID) [PMID 25416956, 25910212, 31515488]; RAD51 (IntAct/BioGRID/HPRD) [PMID 10562567, 15489243, 17541404, 26186194, 28514442, 33961781]; RAD51AP1 (IntAct/DIP/BioGRID) [PMID 21307306, 21903585]; RAD54B (BIND/BioGRID/HPRD) [PMID 15164066, 18718930]; RBL2 (BIND) [PMID 15525513]; RELA (BIND) [PMID 14527995]; RPA1 (DIP/HPRD) [PMID 9826763]; SDCBP (IntAct/BioGRID) [PMID 25416956, 25910212, 31515488]; SDCBP2 (IntAct/BioGRID) [PMID 32296183]; SIRT3 (IntAct/BioGRID) [PMID 26186194, 28514442]; SP1 (BIND) [PMID 14980218]; SVIP (IntAct/BioGRID) [PMID 26186194, 28514442]; TAF1 (BIND) [PMID 15899964]; TCEANC (IntAct) [PMID 31515488]; TP53 (BIND) [PMID 14980218]; TRIM23 (IntAct/BioGRID) [PMID 25416956]; UBE2I (BioGRID) [PMID 32296183]; ZNF302 (IntAct/BioGRID) [PMID 28514442, 33961781].